LPA (Homo sapiens): relations recorded in curated interaction databases

LPA interacts with APOH (BIND/IntAct/HPRD) [PMID 9269765]; CANX (BioGRID/HPRD) [PMID 9717723, 9925657, 12562843]; CELA1 (HPRD) [PMID 8864963]; ELANE (HPRD) [PMID 8864963]; FBLN5 (BioGRID/HPRD) [PMID 12111551]; FGB (BioGRID/HPRD) [PMID 10980194]; FN1 (IntAct/BioGRID/HPRD) [PMID 2531657, 9269765]; LRP2 (BioGRID/HPRD) [PMID 10073957]; MMP12 (HPRD) [PMID 10187779].